# cortisol biosynthetic pathway

Organism: Homo sapiens
Source: Rat Genome Database Pathway Ontology annotations
Evidence codes: ISO sequence orthology; TAS traceable author statement

Those metabolic reactions involved in the synthesis of cortisol, a C21 glucocorticoid produced in the middle zone, the zona fasciculata, of the adrenal cortex from cholesterol as the precursor. It plays important roles in the metabolism of carbohydrates and other nutrients.

Genes annotated directly (10):
- POR (cytochrome p450 oxidoreductase): TAS PMID:17926129
- HSD3B2 (hydroxy-delta-5-steroid dehydrogenase, 3 beta- and steroid delta-isomerase 2): TAS PMID:15583024
- CYP11A1 (cytochrome P450 family 11 subfamily A member 1): TAS PMID:17926129
- FDXR (ferredoxin reductase): TAS PMID:18821018
- CYP21A2 (cytochrome P450 family 21 subfamily A member 2): ISO PMID:15583024
- STAR (steroidogenic acute regulatory protein): TAS PMID:18821018
- CYP11B1 (cytochrome P450 family 11 subfamily B member 1): TAS PMID:15583024
- CYP17A1 (cytochrome P450 family 17 subfamily A member 1): TAS PMID:17926129
- HSD3B1 (hydroxy-delta-5-steroid dehydrogenase, 3 beta- and steroid delta-isomerase 1): TAS PMID:15583024
- FDX1 (ferredoxin 1): TAS PMID:18821018

Identifier: PW:0000774
Parent terms: is a glucocorticoid biosynthetic pathway
